Organism: Rattus norvegicus
Source: MSigDB C2, Enrichment Map gene sets
Note: members projected from human orthologs

Genes (26):
- Prkcb (protein kinase C, beta)
- Rasal1 (RAS protein activator like 1)
- Rasgrp1 (RAS guanyl releasing protein 1)
- Lgals1 (galectin 1)
- Dab2ip (DAB2 interacting protein)
- Grb2 (growth factor receptor bound protein 2)
- Nf1 (neurofibromin 1)
- Rasgrp4 (RAS guanyl releasing protein 4)
- Rasgrp2 (RAS guanyl releasing protein 2)
- Prkcz (protein kinase C, zeta)
- Prkca (protein kinase C, alpha)
- Nras (NRAS proto-oncogene, GTPase)
- Plce1 (phospholipase C, epsilon 1)
- Rasa2 (RAS p21 protein activator 2)
- Rabgef1 (RAB guanine nucleotide exchange factor 1)
- Lgals3 (galectin 3)
- Hras (HRas proto-oncogene, GTPase)
- Rasa1 (RAS p21 protein activator 1)
- Camk2b (calcium/calmodulin-dependent protein kinase II beta)
- Kras (KRAS proto-oncogene, GTPase)
- Prkce (protein kinase C, epsilon)
- Rasgrp3 (RAS guanyl releasing protein 3)
- Rin1 (Ras and Rab interactor 1)
- Sos1 (SOS Ras/Rac guanine nucleotide exchange factor 1)
- Rras (RAS related)
- Rasgrf2 (RAS protein-specific guanine nucleotide-releasing factor 2)

Pathway: PID_RAS_PATHWAY
